amyotrophic lateral sclerosis type 13
Mus musculus, Alliance of Genome Resources disease annotations

An amyotrophic lateral sclerosis where a mutation that has material basis in the ATXN2 gene on chromosome 12 contributes to suscepitbility.

Identifier: DOID:0060204
Synonyms: ALS13; amyotrophic lateral sclerosis 13
Parent terms: is a amyotrophic lateral sclerosis
Evidence codes: IEA electronic annotation

Associated genes (2):
- Atxn2l (ataxin 2-like): implicated via orthology, IEA based on PBP1 (Sce)
- Atxn2 (ataxin 2): implicated via orthology, IEA based on PBP1 (Sce)
